# immunodeficiency 34

Organism: Homo sapiens
Source: Rat Genome Database disease ontology annotations
Evidence codes: EXP inferred from experiment; IAGP association of genotype and phenotype

A phagocyte bactericidal dysfunction characterized by impaired respiratory burst in all types of phagocytes and increased susceptibility to infection by poorly virulent mycobacteria that has material basis in hemizygous mutation in the CYBB gene on chromosome Xp21.1-p11.4.

Genes annotated directly (1):
- CYBB (cytochrome b-245 beta chain): EXP from CTD; IAGP from OMIM; IAGP from ClinVar PMID:11162142; 1 more

Identifier: DOID:0112000
Synonyms: AMCBX2; Atypical Mycobacterial Infection, Disseminated, X-Linked 2; Atypical Mycobacterial Infection, Familial Disseminated, X-Linked 2; IMD34; X-linked familial atypical mycobacteriosis 2; X-linked immunodeficiency 34, mycobacteriosis
Parent terms: is a X-linked recessive disease; is a phagocyte bactericidal dysfunction; is a Nontuberculous Mycobacterium Infections
